Organism: Homo sapiens
Source: Probes & Drugs

Targets (15):
- CYP1A2 (cytochrome P450 family 1 subfamily A member 2): biochemical pActivity 4.5
- DRD2 (dopamine receptor D2): biochemical pActivity 5.17
- GRIN1 (glutamate ionotropic receptor NMDA type subunit 1): biochemical pActivity 5.16
- GRIN2D (glutamate ionotropic receptor NMDA type subunit 2D): biochemical pActivity 5.16
- GRIN3A (glutamate ionotropic receptor NMDA type subunit 3A): biochemical pActivity 5.16
- GRIN2B (glutamate ionotropic receptor NMDA type subunit 2B): biochemical pActivity 5.16
- GRIN3B (glutamate ionotropic receptor NMDA type subunit 3B): biochemical pActivity 5.16
- GRIN2C (glutamate ionotropic receptor NMDA type subunit 2C): biochemical pActivity 5.16
- CYP3A4 (cytochrome P450 family 3 subfamily A member 4): biochemical pActivity 5.0
- LEF: biochemical pActivity 4.6
- SIGMAR1 (sigma receptor chaperone 1): biochemical pActivity 9.77
- GRIN2A (glutamate ionotropic receptor NMDA type subunit 2A): biochemical pActivity 5.16
- CYP2D6 (cytochrome P450 family 2 subfamily D member 6 (gene/pseudogene)): biochemical pActivity 6.9
- TP53 (tumor protein p53): biochemical pActivity 4.8
- TSHR (thyroid stimulating hormone receptor): biochemical pActivity 4.8

Compound: PD072304
